ureteric bud development
Mus musculus, miEAA, miRPathDB GO Biological process mature

microRNAs (2):
- mmu-miR-133a-3p
- mmu-miR-133b-3p
